excitatory postsynaptic potential (GO:0060079)
Danio rerio, FishEnrichr library GO Biological Process GeneRIF Predicted zscore

Set type: genes predicted for the term from their co-expression with genes already linked to it

Genes (84):
apc, appa, appb, arhgap1, arnt2, atp6v0cb, atp6v1aa, atp6v1b2b, cacna1aa, cacna1ab, cacna1da, calb2b, camk2g1, ccdc136b, cdk5r1b, chd5, chn1, chrna6, clstn1, cntn1b, cplx2a, crhb, dclk2a, diras1a, dmxl2,
elavl4, elovl4b, en2a, fabp7a, fez1, gabrb2a, gja1b, glra1, gnb5b, gphna, gsk3ba, hs3st3l, inab, isl1a, kidins220b, kif1b, ldb2a, lurap1, mab21l1, macf1a, mapk8ip3, maptb, mef2d, mlc1, mtbl,
myo18aa, ncam1a, ndrg4, nr2f1a, nr2f2, ntrk3a, opn1lw2, opn4.1, pax6b, pde6c, prnpa, pth2, rac3b, rho, robo2, s100b, scn8aa, shox, six3a, six3b, six7, slc17a7a, slc1a2b, slc4a4a, slc6a5,
snap25a, sox5, sptan1, synj1, tet3, thrb, vamp2, vsx1, zbtb4
